cytosolic ribosome
Homo sapiens, Harmonizome dataset COMPARTMENTS Curated Protein Localization Evidence Scores

A ribosome located in the cytosol. (Gene Ontology, GO_0022626)

Set type: cellular component
Association: protein-cellular component associations by integrating evidence from manual literature curation
Measurement: association by literature curation

Genes (94):
RPLP0 RPS14 RPS19 RPS18 RPL14 RPL15 RPL17 RPL10 RPL11 RPL13 RPS15 RPS16 RPS17 HBA1 RPS15A RPL41 HBA2 RPL36A RPS13 RPS12 RPS11 RPS10 RPL18 RPL19 RPL29
RPL28 RPL24 RPL27 RPL26 RPL21 RPL23 RPL22 RPL10A RPSA RPS8 RPS9 RPL39L FAU RPS27A RPS4X RPS7 RPS6 RPS5 RPS3 RPS2 RPL10L RPL12 RPS21 RPS28 RPS29
RPL8 RPL9 RPL6 RPL4 RPL5 RPL3 RPS20 RPS23 RPL18A UBA52 RPL7A RPS4Y1 RPL37A RPS26 RPS27 RPS24 RPS25 RPL7 RPLP1 RPL36 RPL34 RPL35 RPL32 RPL30 RPL23A
RPL27A RPL13A RPLP2 RPL39 RPL38 RPS18P12 RPL37 RPL35A RPL31 RPS3A RPL3L NUFIP1 FXR2 MRPS7 EIF2AK4 APOD METAP1 REPIN1 ZCCHC17
